Organism: Homo sapiens
Source: Probes & Drugs

Targets (6):
- FLT1 (fms related receptor tyrosine kinase 1): cellular pActivity 6.38
- FLT3 (fms related receptor tyrosine kinase 3): inhibitor; biochemical pActivity 7.69
- FLT4 (fms related receptor tyrosine kinase 4): inhibitor; biochemical pActivity 5.73
- KDR (kinase insert domain receptor): biochemical pActivity 7.0
- PDGFRB (platelet derived growth factor receptor beta): inhibitor; biochemical pActivity 6.07
- PIP4K2C (phosphatidylinositol-5-phosphate 4-kinase type 2 gamma): inhibitor; biochemical pActivity 5.75

Compound: GW627512B
